Organism: Mus musculus
Source: MSigDB 2026.2.Mm, GO molecular function

Members (7):
Itgb3, Cd47, Thbs1, Cdh5, Mfap2, Itga2b, Fbln1

Gene set: GOMF_FIBRINOGEN_BINDING
fibrinogen binding
Exact source: GO:0070051
